GO term: methylisocitrate lyase activity
Species: Escherichia coli K-12
Database: Gene Ontology annotations
Description: Catalysis of the reaction: (2S,3R)-3-hydroxybutane-1,2,3-tricarboxylate = pyruvate + succinate.
Identifier: GO:0046421
Synonyms: 2-methylisocitrate lyase activity
Parent terms: is a oxo-acid-lyase activity
Aspect: molecular function
Evidence codes: IBA biological aspect of ancestor; IDA direct assay; IEA electronic annotation

Genes annotated directly (1):
- prpB (2-methylisocitrate lyase): enables, IDA PMID:11422389; IDA PMID:15723538; IEA; IBA
